GO term: RNA polymerase I complex
Species: Candida albicans SC5314
Database: Gene Ontology annotations
Description: RNA polymerase I, one of three nuclear DNA-directed RNA polymerases found in all eukaryotes, is a multisubunit complex; typically it produces rRNAs. Two large subunits comprise the most conserved portion including the catalytic site and share similarity with other eukaryotic and bacterial multisubunit RNA polymerases. The remainder of the complex is composed of smaller subunits (generally ten or more), some of which are also found in RNA polymerase III and others of which are also found in RNA polymerases II and III. Although the core is competent to mediate ribonucleic acid synthesis, it requires additional factors to select the appropriate template.
Identifier: GO:0005736
Synonyms: DNA-directed RNA polymerase I complex
Parent terms: is a DNA-directed RNA polymerase complex; is a nuclear protein-containing complex; part of nucleolus
Aspect: cellular component
Evidence codes: IBA biological aspect of ancestor; IEA electronic annotation

Genes annotated directly (3):
- CAALFM_C500280CA (ribonuclease): part of, IEA
- RFA2 (Rfa2p): part of, IEA
- RPP2B (ribosomal protein P2): part of, IEA

Genes annotated directly: part of, IBA (12):
- CAALFM_C201070WA (DNA-directed RNA polymerase I subunit)
- RPA12 (DNA-directed RNA polymerase I core subunit)
- CAALFM_CR01950WA (DNA-directed RNA polymerase I subunit)
- CAALFM_C403040WA (DNA-directed RNA polymerase core subunit)
- RPA135 (DNA-directed RNA polymerase I core subunit)
- CAALFM_C112820CA (DNA-directed RNA polymerase core subunit)
- RPO26 (DNA-directed RNA polymerase core subunit)
- RPC40 (DNA-directed RNA polymerase core subunit)
- RPB8 (DNA-directed RNA polymerase core subunit)
- RPA190 (DNA-directed RNA polymerase I core subunit)
- RPC10 (DNA-directed RNA polymerase core subunit)
- RPC19 (DNA-directed RNA polymerase core subunit)
